Set: ELF1 (part 4 of 4)
Species: Homo sapiens
Database: Harmonizome dataset ENCODE Transcription Factor Targets
Description: E74-like factor 1 (ets domain transcription factor). This gene encodes an E26 transformation-specific related transcription factor. The encoded protein is primarily expressed in lymphoid cells and acts as both an enhancer and a repressor to regulate transcription of various genes. Alternative splicing results in multiple transcript variants. [provided by RefSeq, Feb 2009] (NCBI Entrez Gene Database, 1997)
Link: http://www.ncbi.nlm.nih.gov/gene/1997
Set type: transcription factor
Association: target gene-transcription factor associations by binding of transcription factor near transcription start site of gene
Measurement: transcription factor DNA-binding by ChIP-seq

Genes, continued:
NUMA1, NUMB, NUMBL, NUP107, NUP133, NUP153, NUP155, NUP160, NUP188, NUP205, NUP210, NUP210L, NUP214, NUP35, NUP37, NUP42, NUP43, NUP50, NUP54, NUP58, NUP62, NUP62CL, NUP85, NUP88, NUP93,
NUP98, NUS1, NUSAP1, NUTF2, NVL, NXF1, NXN, NXNL2, NXPE3, NXPH1, NXPH3, NXPH4, NXT1, NXT2, NYAP1, OAF, OARD1, OAS1, OAS2, OAS3, OAT, OAZ1, OAZ2, OAZ3, OBI1,
OBSL1, OC90, OCEL1, OCIAD1, OCIAD2, OCLN, OCRL, ODAD1, ODAD3, ODC1, ODF2, ODF2L, ODR4, OFD1, OGA, OGDH, OGDHL, OGFOD1, OGFOD2, OGFOD3, OGFR, OGFRL1, OGG1, OGT, OIP5,
OIP5-AS1, OLA1, OLFM1, OLMALINC, OMA1, ONECUT1, ONECUT2, OPA1, OPA3, OPHN1, OPLAH, OPN3, OPRL1, OPTN, OR2A14, OR2AE1, OR2L13, OR4D11, OR51M1, OR52W1, OR7E91P, OR7G3, OR8G2P, OR9A2, ORAI1,
ORAI2, ORAI3, ORC1, ORC2, ORC3, ORC4, ORC5, ORC6, ORMDL1, ORMDL2, ORMDL3, OS9, OSBP, OSBP2, OSBPL10, OSBPL11, OSBPL1A, OSBPL2, OSBPL3, OSBPL5, OSBPL6, OSBPL7, OSBPL8, OSBPL9, OSCAR,
OSCP1, OSER1, OSGEP, OSGEPL1, OSGIN1, OSGIN2, OSM, OSMR, OSR2, OST4, OSTC, OSTCP1, OSTF1, OSTM1, OTOAP1, OTOP2, OTOR, OTP, OTUB1, OTUB2, OTUD1, OTUD3, OTUD4, OTUD5, OTUD6B,
OTUD7B, OTULIN, OTULINL, OTX1, OVCA2, OVOL1, OVOL2, OXA1L, OXCT1, OXLD1, OXNAD1, OXR1, OXSM, OXSR1, OXTR, P2RX1, P2RX2, P2RX4, P2RX5, P2RX5-TAX1BP3, P2RX6, P2RX6P, P2RX7, P2RY1, P2RY11,
P2RY2, P2RY4, P2RY8, P3H1, P3H2, P3H3, P3H4, P4HA1, P4HA2, P4HB, P4HTM, PA2G4, PA2G4P4, PAAF1, PABIR1, PABIR2, PABIR3, PABPC1, PABPC1L, PABPC3, PABPC4, PABPC5, PABPN1, PACRG, PACRGL,
PACS1, PACS2, PACSIN1, PACSIN2, PACSIN3, PADI2, PADI3, PAF1, PAFAH1B1, PAFAH1B2, PAFAH1B3, PAFAH2, PAG1, PAGR1, PAH, PAICS, PAIP1, PAIP2, PAIP2B, PAK1, PAK1IP1, PAK2, PAK4, PAK6, PAK6-AS1,
PALB2, PALD1, PALM, PALM2AKAP2, PALM3, PALS1, PALS2, PAM, PAM16, PAN2, PAN3, PAN3-AS1, PANK1, PANK2, PANK3, PANK4, PANX1, PANX2, PAOX, PAPOLA, PAPOLG, PAPPA, PAPSS1, PAPSS2, PAQR3,
PAQR4, PAQR6, PAQR7, PAQR8, PAQR9, PARD3, PARD6A, PARD6B, PARK7, PARL, PARM1, PARN, PARP1, PARP10, PARP11, PARP12, PARP14, PARP15, PARP16, PARP2, PARP3, PARP4, PARP6, PARP8, PARP9,
PARPBP, PARS2, PARVA, PARVG, PASD1, PASK, PATJ, PATL1, PATZ1, PAWR, PAX2, PAX5, PAX6, PAX6-AS1, PAX8, PAX9, PAXBP1, PAXBP1-AS1, PAXIP1, PAXX, PBDC1, PBK, PBLD, PBRM1, PBX2,
PBX3, PBX4, PBXIP1, PC, PCARE, PCBD1, PCBD2, PCBP1, PCBP1-AS1, PCBP2, PCBP4, PCCA, PCCB, PCDH1, PCDH12, PCDH7, PCDH8, PCDH9, PCDHA12, PCDHA13, PCDHA4, PCDHA8, PCDHAC2, PCDHB16, PCDHB2,
PCDHB3, PCDHB9, PCDHGA10, PCDHGA11, PCDHGA12, PCDHGA3, PCDHGA5, PCDHGB1, PCDHGB2, PCDHGB5, PCDHGB6, PCDHGC3, PCDHGC4, PCED1A, PCED1B, PCF11, PCGF1, PCGF2, PCGF3, PCGF5, PCGF6, PCID2, PCIF1, PCK1, PCK2,
PCLAF, PCLO, PCM1, PCMT1, PCMTD1, PCMTD2, PCNA, PCNA-AS1, PCNP, PCNT, PCNX1, PCNX2, PCNX3, PCNX4, PCOLCE, PCOTH, PCSK1N, PCSK4, PCSK5, PCSK6, PCSK7, PCSK9, PCTP, PCYOX1, PCYOX1L,
PCYT1A, PCYT2, PDAP1, PDCD1, PDCD10, PDCD11, PDCD2, PDCD2L, PDCD4, PDCD5, PDCD6, PDCD6IP, PDCD7, PDCL, PDCL3, PDE12, PDE1B, PDE1C, PDE3B, PDE4A, PDE4DIP, PDE5A, PDE6B, PDE6D, PDE7A,
PDE8A, PDE9A, PDF, PDGFA, PDGFB, PDGFD, PDGFRA, PDGFRL, PDHA1, PDHB, PDHX, PDIA3, PDIA4, PDIA5, PDIA6, PDIK1L, PDK1, PDK2, PDK3, PDK4, PDLIM1, PDLIM2, PDLIM3, PDLIM4, PDLIM5,
PDLIM7, PDP1, PDP2, PDPK1, PDPR, PDRG1, PDS5A, PDS5B, PDSS1, PDSS2, PDXDC1, PDXDC2P-NPIPB14P, PDXK, PDXP, PDZD11, PDZD7, PDZD8, PDZD9, PDZK1, PEA15, PEAK1, PEAK3, PEAR1, PEBP1, PECR,
PEF1, PEG10, PEG3, PELI1, PELI2, PELI3, PELO, PELP1, PEMT, PENK, PEPD, PER1, PER2, PER3, PERP, PES1, PET100, PET117, PEX1, PEX10, PEX11A, PEX11B, PEX11G, PEX12, PEX13,
PEX14, PEX16, PEX19, PEX2, PEX26, PEX3, PEX39, PEX5, PEX6, PEX7, PFAS, PFDN2, PFDN4, PFDN5, PFKFB1, PFKFB2, PFKFB3, PFKFB4, PFKL, PFKM, PFKP, PFN1, PFN2, PFN3, PFN4,
PGAM1, PGAM2, PGAM5, PGAP1, PGAP2, PGAP3, PGBD1, PGBD2, PGBD4, PGC, PGD, PGGHG, PGGT1B, PGK1, PGLS, PGM1, PGM2, PGM2L1, PGM3, PGP, PGPEP1, PGRMC1, PGRMC2, PGS1, PHACTR4,
PHAF1, PHAX, PHB1, PHB2, PHC1, PHC3, PHETA1, PHETA2, PHF1, PHF10, PHF11, PHF12, PHF13, PHF14, PHF19, PHF2, PHF20, PHF20L1, PHF21A, PHF23, PHF5A, PHF6, PHF7, PHF8, PHIP,
PHKA2, PHKB, PHKG1, PHKG2, PHLDA1, PHLDA2, PHLDA3, PHLDB1, PHLDB3, PHLPP1, PHOSPHO1, PHOSPHO2, PHOSPHO2-KLHL23, PHPT1, PHRF1, PHTF1, PHTF2, PHYH, PHYHD1, PHYHIPL, PHYKPL, PI4K2A, PI4K2B, PI4KA, PI4KB,
PIAS1, PIAS2, PIAS3, PIAS4, PIBF1, PICALM, PICK1, PICSAR, PIDD1, PIERCE1, PIEZO1, PIEZO2, PIF1, PIGA, PIGB, PIGC, PIGF, PIGG, PIGH, PIGK, PIGL, PIGM, PIGN, PIGO, PIGP,
PIGQ, PIGS, PIGT, PIGU, PIGV, PIGW, PIGX, PIGY, PIGZ, PIH1D1, PIH1D2, PIK3AP1, PIK3C3, PIK3CA, PIK3CD, PIK3CD-AS1, PIK3CG, PIK3IP1, PIK3R1, PIK3R2, PIK3R3, PIK3R4, PIK3R5, PIK3R6, PIKFYVE,
PILRA, PILRB, PIM1, PIM2, PIM3, PIMREG, PIN1, PIN4, PINK1, PINX1, PIP4K2A, PIP4K2B, PIP4K2C, PIP5K1A, PIP5K1B, PIP5K1C, PIP5KL1, PIPOX, PIR, PIR-FIGF, PISD, PITHD1, PITPNA, PITPNB, PITPNC1,
PITPNM1, PITRM1, PITX1, PITX3, PIWIL3, PIWIL4, PJA1, PJA2, PJVK, PKD1, PKD2, PKD2L2, PKDCC, PKIA, PKIB, PKIG, PKM, PKMYT1, PKN1, PKN2, PKN3, PKNOX1, PKP2, PKP3, PKP4,
PLA2G12A, PLA2G15, PLA2G1B, PLA2G2C, PLA2G2E, PLA2G3, PLA2G4A, PLA2G4B, PLA2G4C, PLA2G4F, PLA2G6, PLAA, PLAAT1, PLAAT3, PLAG1, PLAGL1, PLAGL2, PLAU, PLAUR, PLBD1, PLBD2, PLCB1, PLCB2, PLCB3, PLCD1,
PLCD3, PLCG1, PLCG2, PLCL1, PLCL2, PLCXD1, PLCXD2, PLD1, PLD2, PLD3, PLD4, PLD6, PLEC, PLEK2, PLEKHA1, PLEKHA2, PLEKHA3, PLEKHA4, PLEKHA5, PLEKHA7, PLEKHA8, PLEKHA8P1, PLEKHB1, PLEKHB2, PLEKHD1,
PLEKHF1, PLEKHF2, PLEKHG1, PLEKHG2, PLEKHG3, PLEKHG4, PLEKHH1, PLEKHH2, PLEKHH3, PLEKHJ1, PLEKHM1P1, PLEKHM2, PLEKHM3, PLEKHN1, PLEKHO1, PLEKHO2, PLGLA, PLGRKT, PLIN2, PLIN3, PLIN4, PLIN5, PLK1, PLK2, PLK3,
PLK4, PLLP, PLOD1, PLOD2, PLOD3, PLP2, PLPBP, PLPP1, PLPP2, PLPP3, PLPP5, PLPP6, PLPP7, PLPPR2, PLPPR3, PLRG1, PLS1, PLS3, PLSCR1, PLSCR2, PLSCR3, PLSCR4, PLTP, PLVAP, PLXDC1,
PLXDC2, PLXNA2, PLXNA3, PLXNB1, PLXNB2, PLXNB3, PLXNC1, PLXND1, PM20D2, PMAIP1, PMEL, PMEPA1, PMF1, PMF1-BGLAP, PMFBP1, PML, PMM1, PMM2, PMPCA, PMPCB, PMS1, PMS2, PMS2P1, PMS2P3, PMS2P4,
PMS2P5, PMVK, PNISR, PNKD, PNKP, PNMA1, PNMA8A, PNMA8B, PNMT, PNN, PNO1, PNOC, PNP, PNPLA1, PNPLA2, PNPLA3, PNPLA4, PNPLA6, PNPLA7, PNPLA8, PNPO, PNPT1, PNRC1, PNRC2, POC1A,
POC1B, POC1B-GALNT4, POC5, PODNL1, PODXL, PODXL2, POF1B, POFUT1, POFUT2, POFUT3, POFUT4, POGK, POGLUT1, POGLUT2, POGLUT3, POGZ, POLA1, POLA2, POLB, POLD1, POLD2, POLD3, POLD4, POLDIP2, POLDIP3,
POLE, POLE2, POLE3, POLE4, POLG, POLG2, POLH, POLI, POLK, POLL, POLM, POLQ, POLR1A, POLR1B, POLR1C, POLR1D, POLR1E, POLR1G, POLR2A, POLR2B, POLR2C, POLR2D, POLR2E, POLR2F, POLR2G,
POLR2H, POLR2I, POLR2J, POLR2J2, POLR2J3, POLR2J4, POLR2K, POLR2L, POLR2M, POLR3A, POLR3B, POLR3C, POLR3D, POLR3E, POLR3F, POLR3G, POLR3GL, POLR3H, POLR3K, POLRMT, POM121, POM121C, POM121L2, POMGNT2, POMK,
POMP, POMT1, POMT2, PON2, PON3, POP1, POP4, POP5, POP7, POPDC1, POPDC1-AS1, POR, PORCN, POT1, POU2AF1, POU2F1, POU2F2, POU2F3, POU3F1, POU3F2, POU3F3, POU4F2, POU6F1, PP14571, PPA1,
PPA2, PPAN, PPAN-P2RY11, PPARA, PPARD, PPARGC1A, PPARGC1B, PPAT, PPBPP2, PPCDC, PPCS, PPDPF, PPFIA1, PPFIA3, PPFIBP1, PPFIBP2, PPHLN1, PPIA, PPIB, PPIC, PPID, PPIE, PPIEL, PPIF, PPIG,
PPIH, PPIL1, PPIL2, PPIL3, PPIL4, PPIL6, PPL, PPM1B, PPM1D, PPM1E, PPM1F, PPM1G, PPM1H, PPM1J, PPM1K, PPM1L, PPM1M, PPM1N, PPME1, PPOX, PPP1CA, PPP1CB, PPP1CC, PPP1R12A, PPP1R12B,
PPP1R12C, PPP1R13B, PPP1R13L, PPP1R14A, PPP1R14B, PPP1R14C, PPP1R15A, PPP1R15B, PPP1R16A, PPP1R16B, PPP1R17, PPP1R2, PPP1R21, PPP1R26, PPP1R27, PPP1R35, PPP1R37, PPP1R3B, PPP1R3C, PPP1R3D, PPP1R3E, PPP1R3F, PPP1R42, PPP1R7, PPP1R8,
PPP1R9A, PPP1R9B, PPP2CA, PPP2CB, PPP2R1A, PPP2R1B, PPP2R2A, PPP2R2D, PPP2R3A, PPP2R3B, PPP2R3C, PPP2R5A, PPP2R5B, PPP2R5C, PPP2R5D, PPP2R5E, PPP3CA, PPP3CA-DT, PPP3CB, PPP3CC, PPP3R1, PPP4C, PPP4R1, PPP4R1L, PPP4R2,
PPP4R4, PPP5C, PPP6C, PPP6R1, PPP6R2, PPP6R3, PPRC1, PPT1, PPTC7, PPWD1, PPY, PQBP1, PRAC1, PRAC2, PRADC1, PRAF2, PRAME, PRC1, PRCC, PRCD, PRCP, PRDM1, PRDM10, PRDM10-DT, PRDM14,
PRDM15, PRDM2, PRDM4, PRDM5, PRDM7, PRDM8, PRDX1, PRDX2, PRDX3, PRDX4, PRDX5, PRDX6, PREB, PRECSIT, PRELID1, PRELID2, PREP, PREPL, PREX1, PRF1, PRH1-PRR4, PRICKLE1, PRICKLE2, PRICKLE3, PRICKLE4,
PRIM1, PRIM2, PRIMPOL, PRKAA1, PRKAB1, PRKAB2, PRKACA, PRKACB, PRKAG1, PRKAG2, PRKAR1A, PRKAR1B, PRKAR2A, PRKAR2B, PRKCA, PRKCB, PRKCD, PRKCE, PRKCG, PRKCH, PRKCI, PRKCQ, PRKCSH, PRKCZ, PRKD2,
PRKDC, PRKG1, PRKN, PRKRA, PRKRIP1, PRKX, PRKY, PRLR, PRM1, PRMT1, PRMT2, PRMT2IP, PRMT3, PRMT5, PRMT6, PRMT7, PRMT8, PRMT9, PRND, PRNP, PRNT, PROB1, PROCA1, PROCR, PRODH2,
PROM2, PRORP, PRORSD1P, PROS1, PROSER1, PROSER2, PROSER3, PROX1, PRP4K, PRPF18, PRPF19, PRPF3, PRPF31, PRPF38A, PRPF38B, PRPF39, PRPF4, PRPF40A, PRPF40B, PRPF6, PRPF8, PRPH, PRPS1, PRPS2, PRPSAP1,
PRPSAP2, PRR11, PRR12, PRR13, PRR14, PRR14L, PRR15, PRR15L, PRR18, PRR19, PRR22, PRR25, PRR29, PRR34, PRR5-ARHGAP8, PRR7, PRRC1, PRRC2C, PRRG1, PRRG2, PRRG4, PRRT2, PRRT3, PRSS12, PRSS21,
PRSS22, PRSS27, PRSS30P, PRSS36, PRSS50, PRTFDC1, PRTG, PRTN3, PRUNE1, PRXL2A, PRXL2B, PRXL2C, PSAP, PSAT1, PSCA, PSD, PSD4, PSEN1, PSEN2, PSENEN, PSIP1, PSKH1, PSMA1, PSMA2, PSMA3,
PSMA3-AS1, PSMA4, PSMA5, PSMA6, PSMA7, PSMA8, PSMB1, PSMB10, PSMB2, PSMB3, PSMB4, PSMB5, PSMB6, PSMB7, PSMB8, PSMC1, PSMC2, PSMC3, PSMC3IP, PSMC4, PSMC5, PSMC6, PSMD1, PSMD10, PSMD11,
PSMD12, PSMD13, PSMD14, PSMD2, PSMD3, PSMD4, PSMD5, PSMD6, PSMD7, PSMD8, PSMD9, PSME1, PSME2, PSME3, PSME3IP1, PSME4, PSMF1, PSMG1, PSMG2, PSMG3, PSMG4, PSORS1C2, PSPC1, PSPH, PSRC1,
PSTK, PSTPIP1, PSTPIP2, PTAR1, PTBP1, PTBP2, PTBP3, PTCD1, PTCD2, PTCD3, PTCH1, PTCH2, PTDSS1, PTDSS2, PTEN, PTER, PTGDR2, PTGDS, PTGER1, PTGER2, PTGER3, PTGER4, PTGES, PTGES2, PTGES3,
PTGFRN, PTGIR, PTGR2, PTGS2, PTH2, PTHLH, PTK2, PTK2B, PTK6, PTK7, PTMA, PTMS, PTOV1, PTP4A1, PTP4A2, PTPA, PTPDC1, PTPMT1, PTPN1, PTPN11, PTPN12, PTPN13, PTPN18, PTPN2, PTPN21,
PTPN23, PTPN3, PTPN4, PTPN6, PTPN7, PTPN9, PTPRC, PTPRCAP, PTPRE, PTPRF, PTPRG, PTPRH, PTPRJ, PTPRM, PTPRS, PTPRT, PTPRU, PTPRVP, PTRH1, PTRH2, PTRHD1, PTS, PTTG1, PTTG1IP, PUDP,
PUF60, PUM1, PUM3, PURA, PURB, PURG, PUS1, PUS10, PUS3, PUS7, PUS7L, PUSL1, PVALEF, PVR, PVRIG, PVT1, PWP1, PWP2, PWWP2A, PWWP2B, PXDC1, PXK, PXMP2, PXMP4, PXN,
PXT1, PXYLP1, PYCARD, PYCR1, PYCR2, PYCR3, PYGB, PYGL, PYGM, PYGO2, PYROXD1, PYROXD2, PYY2, QARS, QDPR, QKI, QNG1, QPCTL, QPRT, QRFP, QRICH1, QRSL1, QSER1, QSOX1, QSOX2,
QTGAL, QTMAN, QTRT1, QTRT2, R3HCC1, R3HCC1L, R3HDM1, R3HDM4, RAB10, RAB11A, RAB11B, RAB11FIP1, RAB11FIP2, RAB11FIP3, RAB11FIP4, RAB11FIP5, RAB12, RAB13, RAB14, RAB15, RAB17, RAB18, RAB19, RAB1A, RAB1B,
RAB20, RAB21, RAB22A, RAB23, RAB24, RAB25, RAB26, RAB27A, RAB27B, RAB28, RAB29, RAB2A, RAB2B, RAB30, RAB31, RAB32, RAB33B, RAB34, RAB35, RAB36, RAB37, RAB38, RAB39A, RAB39B, RAB3A,
RAB3C, RAB3D, RAB3GAP1, RAB3GAP2, RAB3IL1, RAB3IP, RAB40B, RAB40C, RAB42, RAB43, RAB4A, RAB4B, RAB4B-EGLN2, RAB5A, RAB5B, RAB5C, RAB5IF, RAB6A, RAB7A, RAB8A, RAB8B, RAB9A, RAB9B, RABAC1, RABEP1,
RABEP2, RABEPK, RABGAP1, RABGAP1L, RABGEF1, RABGGTA, RABGGTB, RABIF, RABL2A, RABL2B, RABL3, RABL6, RAC1, RAC2, RAC3, RACGAP1, RACK1, RAD1, RAD17, RAD18, RAD21, RAD21-AS1, RAD21L1, RAD23A, RAD23B,
RAD50, RAD51, RAD51AP1, RAD51AP2, RAD51B, RAD51C, RAD51D, RAD51L3-RFFL, RAD52, RAD54B, RAD54L, RAD54L2, RAD9A, RAD9B, RADIL, RADX, RAE1, RAET1K, RAF1, RAI1, RAI14, RALA, RALB, RALBP1, RALGAPA1,
RALGAPA2, RALGAPB, RALGDS, RALGPS1, RALGPS2, RALY, RAMAC, RAMP1, RAMP2, RAN, RANBP1, RANBP10, RANBP17, RANBP2, RANBP3, RANBP6, RANBP9, RANGAP1, RANGRF, RAP1A, RAP1B, RAP1GAP, RAP1GDS1, RAP2A, RAP2B,
RAP2C, RAPGEF1, RAPGEF3, RAPGEF5, RAPGEF6, RAPGEFL1, RAPH1, RARA, RARB, RARG, RARRES1, RARRES2, RARS1, RARS2, RASA1, RASA2, RASA3, RASA4CP, RASAL1, RASAL2, RASAL3, RASD1, RASD2, RASEF, RASGEF1B,
RASGEF1C, RASGRP1, RASGRP2, RASGRP4, RASIP1, RASL10B, RASL11A, RASL11B, RASSF1, RASSF2, RASSF3, RASSF4, RASSF5, RASSF7, RASSF8, RAVER1, RAVER2, RAX2, RB1, RB1CC1, RBAK, RBAK-RBAKDN, RBBP4, RBBP5, RBBP6,
RBBP7, RBBP8, RBBP8NL, RBBP9, RBCK1, RBFA, RBFOX2, RBIS, RBKS, RBL1, RBL2, RBM10, RBM11, RBM12, RBM12B, RBM12B-AS1, RBM14, RBM14-RBM4, RBM15, RBM15B, RBM17, RBM18, RBM19, RBM20, RBM22,
RBM23, RBM25, RBM26, RBM26-AS1, RBM27, RBM28, RBM3, RBM33, RBM34, RBM38, RBM39, RBM4, RBM41, RBM42, RBM43, RBM45, RBM47, RBM48, RBM4B, RBM5, RBM6, RBM7, RBM8A, RBMS1, RBMS2,
RBMX, RBMX2, RBMXL1, RBP1, RBP3, RBP5, RBPJ, RBPJL, RBSN, RBX1, RC3H2, RCAN1, RCAN3, RCAN3AS, RCBTB1, RCBTB2, RCC1, RCC2, RCCD1, RCE1, RCHY1, RCL1, RCN1, RCN2, RCN3,
RCOR1, RCOR2, RCOR3, RCSD1, RDH10, RDH11, RDH13, RDH14, RDM1, RDX, REC114, REC8, RECQL, RECQL4, RECQL5, REDIC1, REEP2, REEP3, REEP4, REEP5, REEP6, REL, RELA, RELB, RELCH,
RELL1, RELL2, RELN, RELT, RENBP, REPIN1, REPS1, REPS2, RER1, RERE, RERG, RESF1, RESP18, REST, RETN, RETREG2, RETREG3, RETSAT, REV1, REV3L, REX1BD, REXO1, REXO2, REXO4, RFC1,
RFC2, RFC3, RFC4, RFC5, RFESD, RFFL, RFK, RFNG, RFPL3, RFPL4A, RFT1, RFTN1, RFWD3, RFX1, RFX2, RFX3, RFX5, RFX7, RFXANK, RFXAP, RGCC, RGL1, RGL2, RGL3, RGMB,
RGP1, RGPD5, RGPD8, RGS10, RGS14, RGS16, RGS19, RGS2, RGS22, RGS4, RGS5, RGS6, RGS9, RGS9BP, RHAG, RHBDD1, RHBDD2, RHBDD3, RHBDF1, RHBDF2, RHBDL1, RHBDL3, RHCE, RHD, RHEB,
RHEBL1, RHEX, RHNO1, RHOA, RHOB, RHOBTB3, RHOC, RHOD, RHOF, RHOG, RHOH, RHOJ, RHOQ, RHOT1, RHOT2, RHOV, RHPN1, RHPN1-AS1, RHPN2, RIBC1, RIC1, RIC3, RIC8A, RIC8B, RICTOR,
RIDA, RIF1, RIGI, RILP, RILPL1, RILPL2, RIMKLA, RIMKLB, RIMOC1, RIMS1, RIMS2, RIMS3, RIN1, RIN2, RIN3, RING1, RINL, RINT1, RIOK1, RIOK2, RIOK3, RIOX1, RIOX2, RIPK2, RIPK3,
RIPK4, RIPOR1, RIPOR2, RIPOR3, RIPPLY3, RIT1, RITA1, RLF, RLIG1, RLIM, RLN1, RMC1, RMDN1, RMDN3, RMI1, RMI2, RMND1, RMND5A, RMND5B, RMP64, RMRP, RNASE4, RNASEH1, RNASEH2A, RNASEH2B,
RNASEH2C, RNASEK, RNASEK-C17orf49, RNASEL, RNASET2, RND1, RND2, RND3, RNF10, RNF103, RNF103-CHMP3, RNF11, RNF111, RNF113A, RNF114, RNF115, RNF121, RNF122, RNF123, RNF125, RNF126, RNF128, RNF13, RNF130, RNF135,
RNF138, RNF138P1, RNF139, RNF141, RNF144A, RNF144B, RNF145, RNF146, RNF149, RNF151, RNF166, RNF167, RNF168, RNF169, RNF170, RNF181, RNF183, RNF185, RNF187, RNF19A, RNF19B, RNF2, RNF20, RNF207, RNF213,
RNF214, RNF215, RNF216, RNF216P1, RNF217-AS1, RNF220, RNF223, RNF224, RNF24, RNF25, RNF26, RNF31, RNF32, RNF32-DT, RNF34, RNF38, RNF39, RNF4, RNF40, RNF41, RNF43, RNF44, RNF5P1, RNF6, RNF7,
RNF8, RNFT1, RNFT2, RNGTT, RNH1, RNLS, RNMT, RNPC3, RNPEP, RNPEPL1, RNPS1, RNU11, RNU12, RNU4ATAC, RNU6ATAC, ROCK1, ROCK1P1, ROCK2, ROGDI, ROM1, ROMO1, ROPN1B, ROPN1L, ROR2, RORB,
RORC, RP2, RP9, RP9P, RPA1, RPA2, RPAIN, RPAP1, RPAP2, RPAP3, RPE, RPF1, RPF2, RPGR, RPGRIP1L, RPH3AL, RPIA, RPL10, RPL10A, RPL11, RPL12, RPL13, RPL13A, RPL13AP20, RPL13AP5,
RPL14, RPL15, RPL17, RPL17-C18orf32, RPL18, RPL18A, RPL19, RPL21, RPL21P28, RPL22, RPL22L1, RPL23, RPL23A, RPL23AP53, RPL23AP7, RPL23P8, RPL24, RPL26, RPL26L1, RPL27, RPL27A, RPL28, RPL29, RPL3, RPL30,
RPL31, RPL32, RPL32P3, RPL34, RPL35, RPL35A, RPL36, RPL36A, RPL36A-HNRNPH2, RPL36AL, RPL37, RPL37A, RPL38, RPL39, RPL39L, RPL4, RPL41, RPL5, RPL6, RPL7, RPL7A, RPL7L1, RPL8, RPL9, RPLP0,
RPLP1, RPLP2, RPN1, RPN2, RPP14, RPP25, RPP25L, RPP30, RPP38, RPP38-DT, RPP40, RPPH1, RPRD1A, RPRD1B, RPRD2, RPRM, RPRML, RPS10, RPS10-NUDT3, RPS10P7, RPS11, RPS12, RPS13, RPS14, RPS15,
RPS15A, RPS16, RPS17, RPS19, RPS19BP1, RPS2, RPS20, RPS21, RPS23, RPS24, RPS25, RPS26, RPS27, RPS27A, RPS27L, RPS28, RPS29, RPS2P32, RPS3, RPS3A, RPS4X, RPS4Y1, RPS5, RPS6, RPS6KA1,
RPS6KA3, RPS6KA4, RPS6KA5, RPS6KB1, RPS6KB2, RPS6KC1, RPS6KL1, RPS7, RPS8, RPS9, RPSA, RPSA2, RPSAP52, RPTOR, RPUSD1, RPUSD2, RPUSD3, RPUSD4, RRAD, RRAGA, RRAGB, RRAGC, RRAGD, RRAS, RRBP1,
RREB1, RRM1, RRM2, RRM2B, RRN3, RRN3P1, RRN3P2, RRN3P3, RRP1, RRP12, RRP15, RRP1B, RRP36, RRP7A, RRP7BP, RRP8, RRP9, RRS1, RSAD1, RSBN1, RSBN1L, RSF1, RSKR, RSL1D1, RSL24D1,
RSPH1, RSPH14, RSPH3, RSPH6A, RSPH9, RSPO3, RSPRY1, RSRC1, RSRC2, RSRP1, RSU1, RTBDN, RTCA, RTCB, RTEL1, RTEL1-TNFRSF6B, RTF1, RTF2, RTKN, RTKN2, RTL10, RTL5, RTL6, RTL8A, RTL8C,
RTL9, RTN2, RTN3, RTN4, RTN4IP1, RTN4R, RTRAF, RTTN, RUBCN, RUBCNL, RUFY1, RUFY2, RUFY4, RUMY1, RUMY2, RUMY4, RUNDC1, RUNDC3A, RUNDC3B, RUNX1, RUNX3, RUSC1, RUSC1-AS1, RUSC2, RUSF1,
RUVBL1, RUVBL2, RWDD1, RWDD2A, RWDD2B, RWDD3, RWDD4, RXFP4, RYBP, RYK, RYR1, S100A1, S100A10, S100A11, S100A13, S100A14, S100A2, S100A3, S100A4, S100A5, S100A6, S100B, S100P, S100PBP, S100Z,
S1PR1, S1PR2, S1PR3, S1PR4, S1PR5, SAA3P, SAAL1, SAC3D1, SACK1A, SACK1B, SACK1D, SACK1E, SACK1F, SACK1G, SACK1H, SACM1L, SAE1, SAFB, SAFB2, SAGE1, SALL1, SALL4, SAMD1, SAMD10, SAMD11,
SAMD12, SAMD12-AS1, SAMD13, SAMD14, SAMD15, SAMD4A, SAMD4B, SAMD5, SAMD8, SAMHD1, SAMM50, SAMSN1, SAMTOR, SANBR, SAP130, SAP18, SAP25, SAP30, SAP30BP, SAP30L, SAPCD2, SAR1A, SAR1B, SARAF, SARDH,
SARM1, SARNP, SARS1, SARS2, SART1, SART3, SASH1, SASH3, SASS6, SAT1, SAT2, SATB2, SAV1, SAXO2, SAXO4, SAXO6, SAYSD1, SBDS, SBDSP1, SBF2, SBK1, SBK3, SBNO2, SC5D, SCAF1,
SCAF11, SCAF4, SCAF8, SCAI, SCAMP1, SCAMP2, SCAMP3, SCAMP4, SCAMP5, SCAND1, SCAND2P, SCAP, SCARB1, SCARB2, SCARF1, SCARF2, SCARNA13, SCARNA16, SCARNA17, SCARNA2, SCCPDH, SCD, SCD5, SCFD1, SCFD2,
SCG3, SCGB1A1, SCIMP, SCLT1, SCLY, SCMH1, SCML1, SCML2, SCN1B, SCN3B, SCN5A, SCN8A, SCN9A, SCNM1, SCNN1D, SCNN1G, SCO1, SCO2, SCP2, SCPEP1, SCRIB, SCRN1, SCRN2, SCRN3, SCRT1,
SCRT2, SCUBE3, SCYL1, SCYL2, SCYL3, SDAD1, SDC1, SDC2, SDC3, SDCBP, SDCBP2, SDCCAG8, SDE2, SDF2, SDF2L1, SDF4, SDHA, SDHAF1, SDHAF2, SDHAF3, SDHAF4, SDHAP1, SDHAP2, SDHAP3, SDHB,
SDHC, SDHD, SDK1, SDR39U1, SDR42E1, SDSL, SEC11A, SEC11C, SEC13, SEC14L1, SEC14L5, SEC16A, SEC16B, SEC22A, SEC22B, SEC22C, SEC23A, SEC23B, SEC23IP, SEC24A, SEC24B, SEC24B-AS1, SEC24C, SEC24D, SEC31A,
SEC61A1, SEC61A2, SEC61B, SEC61G, SEC62, SEC63, SECISBP2, SECISBP2L, SECTM1, SEH1L, SEL1L, SEL1L3, SELENBP1, SELENOF, SELENOH, SELENOI, SELENOK, SELENOM, SELENON, SELENOO, SELENOP, SELENOT, SELENOW, SELL, SELPLG,
SEM1, SEMA3A, SEMA3B, SEMA3E, SEMA3F, SEMA3G, SEMA4A, SEMA4B, SEMA4C, SEMA4F, SEMA4G, SEMA5A, SEMA6A, SEMA6B, SEMA6C, SEMA7A, SENP1, SENP2, SENP3, SENP3-EIF4A1, SENP5, SENP6, SENP7, SEPHS1, SEPHS2,
SEPSECS, SEPT5-GP1BB, SEPTIN1, SEPTIN10, SEPTIN11, SEPTIN2, SEPTIN5, SEPTIN6, SEPTIN7, SEPTIN7P2, SEPTIN7P9, SEPTIN8, SEPTIN9, SERAC1, SERBP1, SERF2, SERF2-C15ORF63, SERGEF, SERHL, SERHL2, SERINC1, SERINC2, SERINC3, SERINC4, SERINC5,
SERP1, SERPINA1, SERPINA10, SERPINA11, SERPINA3, SERPINA6, SERPINA7, SERPINB1, SERPINB6, SERPINB8, SERPINB9, SERPINE1, SERPINF1, SERPINH1, SERPINI1, SERTAD1, SERTAD2, SERTAD3, SESN1, SESN2, SESN3, SESTD1, SET, SETBP1, SETD1A,
SETD1B, SETD2, SETD3, SETD4, SETD5, SETD6, SETD7, SETD9, SETDB1, SETDB2, SETMAR, SETX, SEZ6, SEZ6L, SEZ6L2, SF1, SF3A1, SF3A2, SF3A3, SF3B1, SF3B2, SF3B3, SF3B4, SF3B5, SF3B6,
SFI1, SFMBT1, SFMBT2, SFN, SFPQ, SFR1, SFRP2, SFSWAP, SFT2D1, SFT2D2, SFT2D3, SFXN1, SFXN2, SFXN3, SFXN4, SFXN5, SGCB, SGCE, SGF29, SGK2, SGK3, SGMS1, SGO1, SGO2, SGPL1,
SGPP1, SGPP2, SGSH, SGSM1, SGSM2, SGSM3, SGTA, SGTB, SH2B1, SH2B2, SH2B3, SH2D1B, SH2D2A, SH2D3A, SH2D3C, SH2D4A, SH2D4B, SH2D5, SH3BGR, SH3BGRL, SH3BGRL2, SH3BGRL3, SH3BP1, SH3BP2, SH3BP5,
SH3BP5L, SH3GL1, SH3GL3, SH3GLB1, SH3GLB2, SH3KBP1, SH3PXD2A, SH3RF1, SH3RF3, SH3TC1, SH3YL1, SHANK3, SHARPIN, SHB, SHBG, SHC1, SHC2, SHCBP1, SHF, SHFL, SHISA3, SHISA4, SHISA5, SHISA7, SHISA8,
SHISA9, SHISAL2A, SHKBP1, SHLD1, SHLD2, SHMT1, SHMT2, SHOC1, SHOC2, SHOX2, SHPK, SHPRH, SHQ1, SHROOM1, SHTN1, SIAH1, SIAH2, SIDT1, SIDT2, SIGIRR, SIGLEC10, SIGLEC17P, SIGLEC6, SIGLEC7, SIGMAR1,
SIK1, SIK2, SIK3, SIKE1, SIL1, SIMC1, SIN3A, SIN3B, SINHCAF, SIPA1, SIPA1L3, SIRAL1, SIRAL2, SIRPA, SIRPG, SIRT1, SIRT2, SIRT3, SIRT4, SIRT5, SIRT6, SIRT7, SIT1, SIVA1, SIX1,
SIX5, SKA1, SKA2, SKA3, SKAP1, SKAP2, SKI, SKIDA1, SKIL, SKP1, SKP2, SLA2, SLAIN1, SLAIN2, SLAMF1, SLBP, SLC10A3, SLC10A4, SLC10A7, SLC11A2, SLC12A2, SLC12A4, SLC12A5, SLC12A6, SLC12A7,
SLC12A8, SLC12A9, SLC13A2, SLC13A3, SLC13A4, SLC15A3, SLC15A4, SLC16A1, SLC33A2, SLC49A3, SLC49A4, SLC60A2, SLC61A1, SLC66A1, SLC66A1LP, SLC66A2, SLC66A3, SLC67A2, SLC71A1, SLC71A2, SLC71A3P, SLC75A1, SLC9A3-OT1, SLEAR, SLF1,
SLF2, SLIRP-OT1, SLX9, SMIM26, SMIM29, SMIM45, SNHG29, SNHG32, SNORC, SNU13, SPACA9, SPACDR, SPEN-AS1, SPINDOC, SPMIP4, SPMIP6, SPOUT1, SPRING1, SRARP, STEEP1, STMP1, STN1, STUM, SVBP, TAFA3,
TAFA5, TAMALIN, TASOR, TASOR2, TCIM, TEDC1, TEDC2, TEKTIP1, TENT2, TENT4A, TENT4B, TENT5A, TENT5B, TENT5C, TENT5D, TEPSIN, TESMIN, THAP12, TIMCC, TIMM29, TLCD3A, TLE5, TLNRD1, TMEM121B, TMEM131L,
TMEM250, TMEM266, TMEM267, TMEM268, TMEM272, TMEM277P, TMEM94, TMT1A, TMT1B, TNFRSF10A-DT, TOGARAM1, TOP6BL, TRAPPC14, TRIR, TRMO, TSLIG2, TSLIG3A, TSLIG3B, TSLIG3C, TSPOAP1, TWNK, UQCC4, UQCC6, USF3, UTP25,
UTP4, VCF1, VCF2, VIRMA, VMA22, VPS26C, VPS35L, VPS50, VSIR, VXN, WASHC2A, WASHC2C, WASHC3, WASHC4, WASHC5, WDCP, WDR97, WHRN, XTBD1, YJU2, YJU2B, YWHAH-AS1, ZBED11, ZBED8L, ZFTA,
ZFTRAF1, ZNF22-AS1, ZNF473CR, ZNF875, ZNG1A, ZNG1C, ZNG1E
